Wide nose
Homo sapiens, Enrichr library DisGeNET

Set type: genes associated with a disease
Resource: https://www.disgenet.org

Genes (66):
TBL1XR1, SEC23A, FGFR1, SKIC2, AIP, MGP, PAM16, FOXG1, ACTG1, GRIP1, SIN3A, NTNG1, DVL1, DYNC2I2, AVP, DYNC2H1, CLCF1, BUB1B, RNF125, KIF22, CDKL5, ADAMTS18, GABBR2, KMT2A, STXBP1,
SKIC3, NOTCH2, PAFAH1B1, LARP7, IDUA, SMARCB1, DYNC2I1, YWHAE, MECP2, FZD2, CAMTA1, NANS, TCTN3, GPR101, FUCA1, MOGS, TMCO1, DVL3, VPS33A, FREM2, STAMBP, SMARCE1, CRLF1, IFT80, WDR35,
SMARCA4, ARID1A, KCNH1, OFD1, HCCS, KAT6B, GDF5, WNT5A, NDUFB11, FRAS1, RPS6KA3, COX7B, STAT3, ACTB, TRMT10A, CKAP2L
